Organism: Homo sapiens
Source: Harmonizome dataset DrugBank Drug Targets
Set type: drug
Association: protein-drug associations by manual literature curation
Measurement: association by literature curation

Genes (7):
ADRA2A, ADRA2B, ADRA2C, ADRB1, ADRB2, ADRB3, KCNJ1

Gene list: Bethanidine
Link: http://www.drugbank.ca/drugs/DB00217
